Organism: Xenopus laevis
Source: Gene Ontology annotations
Aspect: biological process
Further genes annotated only to more specific terms: 504
Evidence codes: IEA electronic annotation

Genes annotated directly: acts upstream of or within, IEA (14):
gckr.L, b4galnt1.S, hexb.L, dck.S, tk2.S, gfpt2.L, gpi.S, b4galnt2.L, dck.1l.L, dck.L, gpi.L, nt5c2.L, b4galnt1.L, nt5dc4.L

GO term: carbohydrate derivative metabolic process
The chemical reactions and pathways involving carbohydrate derivative.
Identifier: GO:1901135
Synonyms: carbohydrate derivative metabolism
Parent terms: is a metabolic process
Child terms with annotated genes: fructose 6-phosphate metabolic process (4); fructose 2,6-bisphosphate metabolic process (6); aminoglycan metabolic process (29); amino sugar metabolic process (23); pentose-phosphate shunt, oxidative branch (2); glycoprotein metabolic process (195); nucleoside metabolic process (15); nucleotide-sugar metabolic process (25); 2'-deoxyribonucleotide metabolic process (15); glyceraldehyde-3-phosphate metabolic process (4); ribose phosphate metabolic process (159); beta-D-galactose catabolic process via UDP-galactose, Leloir pathway (1); glucose 6-phosphate metabolic process (14); alditol phosphate metabolic process (9); carbohydrate derivative catabolic process (89); carbohydrate derivative biosynthetic process (355); liposaccharide metabolic process (55)
